RKN
Homo sapiens, Harmonizome dataset Klijn et al., Nat. Biotechnol., 2015 Cell Line Gene Expression Profiles

cell line derived from soft_tissue (Cancer Cell Line Encyclopedia)

Set type: cell line
Association: gene-cell line associations by differential expression of gene across cell lines
Measurement: gene expression by RNA-seq

High expression (1269):
ITGAE C14orf119 IFT43 ZFAS1 RPS29 COPS9 SRP54-AS1 NDUFB6 SWI5 MTLN MRPL52 SLIRP ISCA2 SNRPG YARS2 DTYMK NOP10 MIR1307 PCBD2 EIF2B2 RPS21 SRA1 ST20 CFAP45 DHRS4L2
NEDD8-MDP1 ELP5 MDP1 DGUOK ST20-AS1 TXNRD2 SNHG15 GPATCH2L NOSIP SNORD55 COXFA4 NEDD8 MANBAL RPS27A ABCD4 XTBD1 CLIC1 CATSPER1 NDUFAF2 FCF1 BAD PSMG3 RPL37A AREL1 UQCRQ
TSTD3P MIR611 DYNLL1 RPL37 LSM10 METTL17 TMEM258 DAD1 RPS10 TRMT112 DNM1L MED31 IMMP1L MRPL23 SRP14 ATP5PF RPS19BP1 MIR1282 PSMA7 EPB41L4A-AS1 NUDT2 FLJ42351 PFDN1 ATP5MK EMC4
TOMM5 RPL27 ANAPC13 NTMT1 ARL16 RPS10-NUDT3 PSMB5 UNC50 DCTN3 RBX1 ZCCHC9 BICD1 MRPL22 RNF181 S100A13 L3HYPDH RPSA ERH NDUFA2 RPS14 TMEM14B RPA3 SELENOW COX7C LETM2
RASSF8 ERCC8 CLTA GPX1 NDUFB7 DNAJC24 COX7A2 MRPL41 TMSB10 CCNQ MYL6 TMEM42 SDHAF2 SLC35H1 BMAL2 ZNF410 PPP4R1L PSMA6 MRPS24 DNAL1 A1BG NXT1 PANK2 POLM POLE4
MRPL17 ZFAND2A PHPT1 TPD52L2 POLR1H BNIP1 C19orf48P TMEM256 MRPS18C SNHG11 URGCP-MRPS24 CGRRF1 ARL2 NDUFS4 C11orf68 DLST CCDC107 SPC24 AKIP1 MCTS2 MRPS11 KATNBL1 UBE2B GABPA MED21
TXNDC9 ATP5F1E ACTR10 CIB1 UBL5 ATP6V0E1 ADAMTS6 NDUFA11 ACOT8 DHRS4 GOLT1B CKS2 PFDN5 UROD NDUFB3 MRPL14 SCARF1 ROMO1 DIABLO LOC124685 SNHG7 CAPRIN2 SNHG5 ASB1 CFL2
ARPC3 RPS12 COX7A2L SLMO2-ATP5E DNAJC25 NUDT5 HSCB GSTO1 SNORD49B IMP3 NME6 ETFBKMT PFDN4 VPS25 TIMM10 JKAMP SNORD80 SNHG29 MRPL54 COX16 SERF2 FAU KLHL42 COX5B MOCS2
TSLIG1 IFI27L2 LSM5 SELENOT LOC646999 PRXL2C SIVA1 SEPTIN7P2 RPL35 STARD3NL SYNJ2BP-COX16 LTBP2 ARL2-SNX15 CCDC91 RPS13 PLGRKT SF3B5 TPRKB CHURC1 PXMP2 ARL6IP4 SNORA57 MYL6B MZT2B STOML2
EMG1 POLR2G FAM24B-CUZD1 POLR2H MMADHC LSM6 DNAJC25-GNG10 LIN52 PPP2R3C STRA13 SNX6 IFT25 TM2D1 NDUFAB1 VPS29 MARCHF3 ATP5F1EP2 MRGBP SNORA67 GPX8 TMEM39B HINT1 FDX2 WHAMMP3 ZNF593
NIPA2 GAS5 PNP DENND5B SMIM12 GAS5-AS1 PHF5A INTS13 TGIF2-RAB5IF RAB5IF MSANTD3 NAA38 MRPL51 SFT2D1 STK16 ERGIC2 EMC9 NUTM2A-AS1 SELENOH MRPS35 SEC61G PPP1R14B ATP5PO MRPL11 ITPA
MNAT1 DPH7 COA1 TIMM9 COQ6 CCNDBP1 PRELID1 RNU7-1 CETN3 TRNAU1AP NUDT22 TM4SF19-DYNLT2B UBE2C IPO8 MPG FAM229B FGFR1OP2 TTC9C TM4SF19 NEK10 LYRM4 UBTD1 NOP16 HIKESHI AOX1
DMAC1 C1orf53 LOC654342 CCNB1IP1 MAPKAP1 TRAPPC5 MED10 CNIH4 PYROXD1 CHCHD2 MTG1 RTEL1-TNFRSF6B MRPL33 ATP5MJ SPHK1 TMEM9 BABAM1 NDUFB1 TWF2 TOMM34 SNHG6 LAMTOR1 FRMD3 UQCR11 SNAPC2
SYS1 CMAS RHOC SLC38A6 ST20-MTHFS DNAJC5 SNX24 SCNN1D IFT52 TTLL5 SPSB1 DUSP12 TBCA SOCS1 ACO1 VTI1B MCMDC2 PAX8 PSMD9 ANAPC11 EIF3I SNRPB SEC61A2 GLIPR2 MTG2
RPL26L1 TNFRSF12A ZFYVE19 PSMA5 PDE6D GADD45GIP1 TAPT1-AS1 DNTTIP1 PAM16 MSANTD2 TMEM14C SNW1 RPS15A LOC100652758 PRDX5 RECQL NUMB LOC100506257 SERF2-C15ORF63 NDUFC1 SNRPD2 CHURC1-FNTB DOCK4 RPL27A HAUS2
PFN1 MALSU1 SAT2 ZNF335 SNORA65 GLMN MRPL36 CYTOR PDRG1 TMEM208 KGD4 MAPKBP1 ARPC5L PPIA MTHFS ATG10 LOC100508408 UBE2V1 SNORD65 BOLA3 ATOSB TNFRSF6B KRT10 B4GALT7 CCDC32
TMEM223 CHCHD1 CATSPER2P1 SNORD99 DNAJC17 COX6A1 BIRC5 GNG10 CNIH3 RNF7 GNPDA1 COMMD4 SRP19 LAMTOR5 LOC100507554 CIAO2B RPS3 BLOC1S1 SLC39A13 RNF31 LOC100506639 ETFRF1 C12orf57 RPLP0 LAT
SH2D2A GPANK1 ZSWIM7 DIMT1 GPR137 MIR4723 BLOC1S1-RDH5 RWDD1 UQCC2 RPL9 MED7 SDHAF4 CNIH1 CKLF-CMTM1 PRADC1 UBL4A DPM1 SRP14-DT CEBPB GET3 FIS1 COMMD1 BOLA2 USF1 SH2B3
SEMA7A NDUFS6 MIR4435-2HG NUTF2 PAXX OSER1 CKLF LSM2 TRAPPC2L ZNRD2 RPLP2 JPX DDX11-AS1 NEURL2 ATL3 CENPK AGTRAP NPR2 TAS2R20 TUBB6 MICOS13 SPAG8 LOC100506606 DHRS4L1 TOMM7
ITGB1BP1 PRICKLE2 NDUFAF5 SMIM7 SNORA10 RPL36 SNORD52 POLR2L MIR22HG UQCC1 NT5C MRTO4 MIR4426 ATP6V1D UXT VMA12 PLEK2 NPFF NUBP2 PPFIBP1 ALKBH1 RAI14 BCL2A1 EHD4 CZIB
PSMB6 SLC25A34 RAE1 ZNF438 CMC1 PEDS1-UBE2V1 TMEM126B NPM3 PLCD4 RGS10 RPL29 DERL2 RPL32 COMMD8 MRPL32 SDF2 SNHG19 OSGEP AMN1 SEC61B CHIC2 RTEL1 TRMO TEN1 ARHGEF39
ASB6 SUMO3 SNHG32 SPRED1 MXRA7 ETHE1 EMC6 TIMMDC1 ACER3 LIF TNIP1 NSMCE3 ACOT2 ZNF511 PPIE UBE2D2 WNK4 ATP5MF GFPT2 SUB1 ATP6V0B LOC100506023 STX1A SRC PTTG1
ORAI1 MRPS17 HINT2 CENPA C2CD2 RPL12 OSCAR COMMD6 TMEM126A POP5 COX8A SLC9B1 NTPCR ZHX3 SCO2 CCDC192 MPDU1 EAPP LOC100268168 ATP5MG STX8 MYL12A DNLZ AMPD3 TP53RK
NDUFS8 MXD3 AP4S1 ATG12 ZMAT5 NDUFB2 GPR108 ADPRM ATOX1 UCKL1 OST4 KCNC4 IMP4 MOSPD3 MRPL49 LOC100507507 RGS3 RIC8A CDKN3 MCFD2 RFT1 RXYLT1 SPATA9 CLGN WDR38
GPSM3 RPS15 KATNBL1P6 CUL2 MED6 WIPI2 KRAS MIR22 PSMA3 RAB13 PREX1 TRAPPC3 RPL10 LOC100506411 TXNDC17 RAN PPP2R5B PHETA1 WDR54 LHFPL2 RPS26 NUDT1 PRELID3A LRR1 MYG1
MIR564 ELOC SNORD48 TEN1-CDK3 SSNA1 RPL30 TRDMT1 SCN1B PROX2 IFT27 EEF1B2 FUT8 IFT20 E2F7 DLGAP1-AS2 RPL38 GMFB RAB22A TSPAN4 RPS27 UBLCP1 CCDC17 SNORA53 LYG2 ANXA6
CRYBB2P1 NFU1 RCN3 MIR647 RPL26 DYNLT1 NFKBIA SSR3 VCPKMT CYP27B1 VEPH1 ZSWIM1 CHRNA10 TOMM6 REP15 CISD2 RPS20 ZC3H12A LAGE3 NDUFS7 RABGGTB SNAP23 ARAP3 SCFD1 DORIP1
C12orf60 LOC730098 C2CD5 TOMM22 TSPO RPL34 NGDN LRRC8C SNORA70 NT5DC2 CDKL3 LOC257396 SKP1 SMIM11 MEI1 PGF SLC16A1-AS1 SH3BP5L CDK7 SSR4 PFDN2 GUK1 RNF25 CPT1B TMED10
RHOF RPS6 CCDC9B RPSAP9 EFCAB11 ATP5PD SNAPC1 ERGIC3 WFDC3 S100A2 SPA17 RNF215 ARFGAP1 NPHP1 ELOB PTS CDKN1C ERVK3-1 APTX SS18L2 TMEM120B AZIN2 NAA10 TRPC1 LOC100289230
MRPS15 TTPAL RUSC2 COX14 CLMP MREG TMEM18 PCGF1 POMT2 TSPOAP1-AS1 CATSPERE SUSD6 PPIH CDIPTOSP AAMP RGMB SPTSSA TLL2 LGALS1 PIGH TUSC2 CREM LPIN3 RIOX1 PMM1
PKIG GPR135 MAPK12 BET1 LINC02693 WDR45B TPST1 POP7 ATP5ME CYBA NUBPL PET100 DNAJC19 ARFRP1 CDCP1 CDK5 SRSF9 NHP2 ADPRS FAAP20 PRORP NABP1 NME2 BOD1 TM9SF1
RLIG1 RANGRF PRIMPOL PNO1 HERC2P2 UXT-AS1 SNORD47 PDCD2 RPLP1 RAB8B IKBIP ECE2 TMA7 COQ2 LOC100652925 NDUFV2 TRMT5 GNG5 CDC42EP2 RGMB-AS1 MTFP1 DDX11 PPP2R3A RAB34 CDCA4
C11ORF48 HIF1A-AS2 ABRAXAS1 NTAN1 SLC2A4RG ANGPT2 MRPL21 RPL5 GTF2A2 U2AF1 RAPSN CRIPT NIFK HDAC3 TSSK4 PITPNA-AS1 WDFY2 SIPA1L1 C15orf40 RPS23 SNORD50A TICAM2 OSTC SEC22B CHKB-CPT1B
SEPTIN10 DTWD1 PRMT5-AS1 RRAS2 C1orf122 UBE2F DBN1 LOC100288637 COMMD9 TSPAN17 GALT PNMA1 LCAT TRAPPC1 NDUFA12 DNAPTP3 SMUG1 CARD8-AS1 C1D PDCD6 DAP ILKAP MIR23AHG RPL23AP82 RBKS
ZCCHC4 SUPT4H1 ADCK1 MRPL20 MITD1 RRAGA BANF1 BTF3 FAM86DP ZFP64 ROBO3 BCAT1 TMEM44 TPI1 RANBP6 MRPL53 MAPKAPK5-AS1 MAT2B GALK1 PNN MIR3682 ILK STAB1 RPS9 NCOA5
MED19 SNORA6 TUBA1C AURKC LOC100507217 CIAO2A MRPL15 ITPR2 MZT2A SPOCD1 ACOT1 SNORA13 RALA IL11 MAX TM7SF3 NSA2 DEGS1 TEP1 ELMOD3 STK36 PLCG1 METTL27 DNAJB5 EMILIN2
PDZD11 ROPN1L EEF1G MTHFD2L MED18 MGAT1 SNORA61 LIMS1 FLACC1 FKBP1A RNF114 AGER DHX35 C19orf53 MRPL47 NDUFB9 EIF2S1 DYRK4 SDR39U1 MIR4754 NRL FOSB AGPAT4 EIF5A2 CSNK1G3
NDUFA9 ACIN1 NICOL1 SNORD96A GLRX2 PARP3 LY6G5B SLC25A51 PDLIM7 MIF RPS8 CIMIP2B GEMIN2 TMEM158 APH1B BBOF1 TGFB1I1 MDS2 UHRF2 PSMA1 TPK1 LOC648771 SETD4 SPATC1L SNX21
ZSWIM3 MIF-AS1 TAF13 SMIM20 OSCP1 MAN2A1 OTUB1 RNF149 NDUFAF8 EDEM2 MTCH1 UCKL1-AS1 ZEB1 SNORA32 ZNF792 PSMG2 SNORD49A TNFRSF10D SEC23A DGCR6L GEMIN7 TOR1A FUNDC2 NDUFB5 MRPL27
TMED7-TICAM2 ENG PPP4R4 PSMB3 CAPG STK4-DT STX16 SLC25A35 SNORA71A ADK TMEM219 COA5 SNHG28 ARL6IP6 TMEM165 GEMIN6 CD63 EIF6 TMEM35B SOCS3 CARD19 MYOM1 RPS11 LOC440600 RPS18
THOC3 MIR3605 ATP5MC1 FJX1 PRR4 SLCO4A1 CDC123 WASHC3 BID CD58 CIDECP1 SLA2 RPL7A AP5S1 RPS5 ABT1 CSNK2B TSSC4 MRPL43 NAV3 CSNK1A1 PRR34-AS1 SNHG12 GUSBP4 MT-TN
SCOC-AS1 BOLA2B GRHPR ADAMTSL5 TADA3 TMEM256-PLSCR3 FITM2 YRDC PRMT1 AP3S1 AEBP2 MRPS23 RPP30 PSMD13 COL7A1 RPL31 TRIM52-AS1 BCAS4 TEX30 RNASEH2C MCC CERCAM AFAP1L1 TCEAL8 PRR34
NDUFB8 MFGE8 SOX7 CTSW AP2S1 RBM22 RNF34 TMEM203 HOMER2 UQCR10 CDK3 POLR2F PCLAF GFOD3P ARL4D SMIM3 OCIAD2 ALKBH7 SNRNP27 CEP63 COG1 ELP6 RPS6KA2 SEMA4B RPL35A
BRI3 TINF2 ITGAX ERI3 WNT5B ETNK1 FKBP3 PEAR1 PPP2CA POU2F2 GNPDA2 SOCS4 TNNT1 MFF PHB2 SLC2A6 ARPC4 TMEM234 TAF12 DRAP1 SUSD5 EMP3 SPAG4 MELK PSMB7
FIBP MUTYH PHC2 PSME2 URM1 REEP5 GTF2H1 MCTS1 MIR4709 UBE2J2 SNX3 CREB5 SELENOK KIAA1549L C3orf18 SNORA5A MOB2 SNORA62 PIGF SMIM26 JUN OXA1L PPIL1 UBA52 COX7B
USB1 NUDCD2 SAMD4A COPS7A PSMA3-AS1 C1orf174 SNORD81 ARG2 SPTBN5 TACO1 NMT2 SLIRP-OT1 IRAK2 MRPL46 HUS1 LINC00641 SCG5 EXOSC3 RPS7 ABHD16B SUCLG1 CAMLG RPL10A EXOG NDUFS3
DUSP1 TOMM20L EMC7 MLH3 FADD RTF2 NFKBIZ CAP2 CABP7 STK25 AUP1 RPS2 SELENOM RAC2 TMCC3 ZC3HC1 DHX29 CDK17 NDUFA6 UBA6-DT GUSBP1 FARS2 DPH5 SNORD24 BCS1L
LAPTM4A SLC5A4 NCAPH2 SLCO4A1-AS1 IFTAP TMED9 RDH11 ABRACL FAM167A SMOX FAR2 SLC16A3 PEX16 SMTN LPCAT4 ATP5MC3 TMEM86B COMMD10 RRAS EVA1B CBLN3 TFPT RPL22L1 YKT6 RCL1
STX2 C2orf76 PLAUR TRAPPC13 RANBP17 RPS16 MRPL30 TTC1 HM13 POLR1HASP ZMYND8 TMEM14A KIAA1191 STK17A ZDHHC4 A1BG-AS1 SNRPD1 PIK3CD FUT8-AS1 SNORD50B LAMTOR2 RARS1 SNHG17 TZMP1 TMED7
METTL3 MORN2 MKKS NTN1 COA4 MYL12B PBX3 SLC39A14 SVBP ADH5 STX1B SNORA25 SNORD43 EXOSC1 MEA1 GPR75 PTPN1 SLC38A9 CETN2 MPV17 TCEA2 PPWD1 PIGT NRAV EIF4E2
GMPPA UNC119B EIF3IP1 STAG3L4 ELOF1 C9orf85 HOMER3 HEATR4 SHB TMEM44-AS1 NME1-NME2 MSANTD3-TMEFF1 CENPQ NECAP2 NRBF2 SNHG33 CCDC39 FEZ2 LAMTOR4

Low expression (339):
INTS7, BLTP3A, ANKS1A, ATF3, LRRC41, USP2, LOC93622, RTF1, FAAHP1, C22orf15, KCNQ4, ATP6V1A, PDXDC1, ATL1, ADAR, LOC284837, RCOR3, ZNF687, GPATCH2, SMIM45, FEM1A, PIK3C2B, SNORA59A, ITGAM, ACO2,
ARHGAP35, SMARCC2, UQCRH, PIGN, BEND3P3, NKPD1, PPP2R5A, UNC13A, TRIM26, CCDC9, KLHL31, DNAH3, ANKRD24, TUBA8, ILRUN, SAFB, DTL, GALNT1, SOWAHD, FCGBP, RSBN1L, FLVCR1, PDE4A, NFATC3, RASSF5,
TCF20, KREMEN2, UBE2Q1, NPAS1, CCDC97, NUDT19, RC3H1, NEK2, UBQLN4, ACSBG1, PUM2, TBC1D10C, FAM20B, GTF3C2, WBP11P1, CLTRN, SUPT5H, BEGAIN, C19orf38, RPRD2, ZNF48, PPM1D, FAM53B, ACTR3C, TNK2-AS1,
CHCHD10, LPGAT1, ULK2, DCAKD, GSE1, EIF2D, ZNF649, TRERF1, VPS35L, MIR4639, HEATR5B, FABP5, ZNF766, TINCR, RERE, KNOP1, GPER1, NHLRC4, LOC653739, KAT6A, HTR2B, ACACA, IQCN, TRIM33, GPNMB,
RNF138P1, HNRNPU, TIRAP, SETDB1, PEX1, NOMO3, SPAST, MYLIP, NKAIN1, KIAA0319, MPND, STAG3, ZNF652, ZNF79, KAT7, LOC100129148, CBY3, GRAMD4, GFM1, ERI2, UTP25, PDPK1, CCSAP, CABIN1, ANGEL2,
VPS4B, SPICE1, FAM167B, HTATSF1, KCTD3, NPEPPS, AFTPH, STRN, SLC7A5, KIAA0930, ERCC6, MKRN1, HS6ST1, ZNF768, ATL2, PYGO2, THOC6, ARK2N, GDE1, PDIK1L, LIMS2, HNRNPUL2-BSCL2, LOC100130331, PAF1, POU2F1,
EPRS1, DHX8, TRAK1, TMEM151B, RNF40, CHD4, LDLRAD2, TBC1D4, CASTOR3P, ARID3C, RPS6KA5, ECH1, NARS1, UPK2, MANBA, CNFN, ZNF574, ARMH1, UBR2, ADAM11, SCARNA17, EXOC8, MED14, KIDINS220, ZBTB7B,
SMC1A, GTF3C2-AS1, ZNF24, LSM14A, TOMM70, KDM4B, COPA, ANK1, GATAD2B, DNAJC6, CAND1, URI1, CENPF, CDKN1B, NCOA1, SIRT1, HNRNPUL2, INMT-MINDY4, MBTPS1, GRIN1, PPP1CB, MINDY4, CC2D1A, SCYL2, LIG3,
LINC00482, IRF2BP1, FGFBP3, SP1, TNPO3, MYO18A, LOC100127974, ZCCHC2, NT5DC3, BCL2L11, HPS1, ARF3, SOS1, E2F2, PTGR3, XPO7, CILK1, STAU2, CUTALP, TRAPPC9, CA11, SREBF2, AIFM1, SULT1A1, RGS16,
PPP1R27, NCOA7, CADM4, GOSR1, EFCAB12, GSK3A, ZNF580, RBBP5, JADE3, SDE2, BAIAP2L2, UBAP2L, ARIH1, MCF2L, RALGDS, MED1, AP1B1, LARP4, TXLNG, NUDT17, NUP210, RRN3, SOCS7, TRAF3IP3, LOC100652894,
NCOA2, SLC16A8, ATP9B, CPEB3, RPRD1A, GPATCH8, TPD52, COG4, LINC00987, TSHZ1, SMARCD2, ATG9B, SMARCC1, SSC4D, PPME1, KDM1A, ASH2L, CAMK2B, HS2ST1, GPI, LOC100506325, MYB, PLCH1, SATL1, GSTM1,
HNRNPH2, CD101, HNRNPL, PUM1, SBK1, RND2, CDT1, MAPKAPK2, LRRC58, TFIP11, KCTD13, ZNF565, VCPIP1, FAAH, NUP133, TBC1D12, MAGIX, TMEM187, TMEM101, ZC3H18, TTC39A, PRR14L, DUSP2, HINT3, LOC100129931,
RPS6KC1, ZFAT, RANBP9, MORC2, CCER2, KANSL1, ABLIM1, FOXRED2, TM9SF2, HSPG2, RBM26, PMEL, ARHGEF7, BEND3, RIBC1, TUBGCP3, GJD3, TRIM24, C2, PELI3, MCM2, VPS26B, TMC5, CCNP, LNX2,
FEM1B, ZNF524, RND1, UBTF, TNK2, XPO5, HSP90B3P, FOXO6, MCM6, SART3, DTNB, DTNBP1, PPP1R10, H3C10
